microRNA family: miR-379-5p
Species: Homo sapiens
Database: TargetScan Human 7.2
Method: predicted from conserved seed matches in 3' UTRs; 8mer sites are usually the strongest, then 7mer-m8 and 7mer-A1

Predicted targets whose best site is 7mer-a1 (44):
- DNAAF9 (dynein axonemal assembly factor 9)
- POLR3D (RNA polymerase III subunit D)
- TOMM20 (translocase of outer mitochondrial membrane 20)
- TUBD1 (tubulin delta 1)
- UBE2Q1 (ubiquitin conjugating enzyme E2 Q1)
- LRRC8C (leucine rich repeat containing 8 VRAC subunit C)
- HSPA5 (heat shock protein family A (Hsp70) member 5)
- ZFAND5 (zinc finger AN1-type containing 5)
- KCNJ13 (potassium inwardly rectifying channel subfamily J member 13)
- ARRB1 (arrestin beta 1)
- TRPC7 (transient receptor potential cation channel subfamily C member 7)
- H3-3B (H3.3 histone B)
- SRSF9 (serine and arginine rich splicing factor 9)
- TPD52 (tumor protein D52)
- NFAT5 (nuclear factor of activated T cells 5)
- C19orf25 (chromosome 19 open reading frame 25)
- NTMT1 (N-terminal Xaa-Pro-Lys N-methyltransferase 1)
- ELMOD2 (ELMO domain containing 2)
- ARHGEF17 (Rho guanine nucleotide exchange factor 17)
- GMPPB (GDP-mannose pyrophosphorylase B)
- FLT3LG (fms related receptor tyrosine kinase 3 ligand)
- MRPL47 (mitochondrial ribosomal protein L47)
- KNDC1 (kinase non-catalytic C-lobe domain containing 1)
- PSMB5 (proteasome 20S subunit beta 5)
- C17orf58 (chromosome 17 open reading frame 58)
- MGST1 (microsomal glutathione S-transferase 1)
- PHLDA2 (pleckstrin homology like domain family A member 2)
- ACACB (acetyl-CoA carboxylase beta)
- AGPAT4 (1-acylglycerol-3-phosphate O-acyltransferase 4)
- LGI4 (leucine rich repeat LGI family member 4)
- BRCA1 (BRCA1 DNA repair associated)
- TBC1D15 (TBC1 domain family member 15)
- USP46 (ubiquitin specific peptidase 46)
- ARSG (arylsulfatase G)
- CCNYL1 (cyclin Y like 1)
- PGM3 (phosphoglucomutase 3)
- FICD (FIC domain protein adenylyltransferase)
- PAPLN (papilin, proteoglycan like sulfated glycoprotein)
- BAZ2B (bromodomain adjacent to zinc finger domain 2B)
- JAKMIP2 (janus kinase and microtubule interacting protein 2)
- SETD9 (SET domain containing 9)
- ENSG00000263020
- YBX1 (Y-box binding protein 1)
- TXLNG (taxilin gamma)

Predicted targets whose best site is 7mer-m8 (52):
PXT1 CLCN6 SEMA3A NHLRC3 MYO10 FAM222B SLC20A1 EDN1 HOMER2 HTR1D PCGF3 HCN1 EDEM3 TGFBR1 BCKDK ROR1 KATNAL1 ARFGEF3 LIN28B IGF1R HTR2C ACTMAP FBXO32 MFRP GDF6
CYB561D1 TP53 EI24 SYNC ZBTB16 RIMOC1 ZBTB26 ADAMTS15 MATCAP1 LPGAT1 PDE12 HIC2 TUT4 RTN4RL2 KLHL14 INSR MINDY2 CEMIP FOXP2 WNT2B PEG10 ERP29 PITPNM3 WNT9B CACFD1
DNAJC30 FIGN

Predicted targets whose best site is 8mer (28):
- AAK1 (AP2 associated kinase 1)
- ADGRL3 (adhesion G protein-coupled receptor L3)
- ANKRD40 (ankyrin repeat domain 40)
- CDKN2AIP (CDKN2A interacting protein)
- CLIC5 (CLIC family member 5)
- DDX52 (DExD-box helicase 52)
- DYNC1LI2 (dynein cytoplasmic 1 light intermediate chain 2)
- EHD4 (EH domain containing 4)
- EIF4G2 (eukaryotic translation initiation factor 4 gamma 2)
- HECW2 (HECT, C2 and WW domain containing E3 ubiquitin protein ligase 2)
- HGF (hepatocyte growth factor)
- HLCS (holocarboxylase synthetase)
- KCNJ1 (potassium inwardly rectifying channel subfamily J member 1)
- KCTD6 (potassium channel tetramerization domain containing 6)
- KNG1 (kininogen 1)
- MAP3K2 (mitogen-activated protein kinase kinase kinase 2)
- MTM1 (myotubularin 1)
- MTMR2 (myotubularin related protein 2)
- NFATC3 (nuclear factor of activated T cells 3)
- PCDH17 (protocadherin 17)
- PCGF5 (polycomb group ring finger 5)
- RAB30 (RAB30, member RAS oncogene family)
- STRN (striatin)
- TNRC6B (trinucleotide repeat containing adaptor 6B)
- TSC22D2 (TSC22 domain family member 2)
- TXNL1 (thioredoxin like 1)
- UBE2E3 (ubiquitin conjugating enzyme E2 E3)
- YARS1 (tyrosyl-tRNA synthetase 1)
